Organism: Homo sapiens
Source: Harmonizome dataset CTD Gene-Disease Associations
Set type: disease
Association: gene-disease associations by manual literature curation
Measurement: association by literature curation

Genes (533):
PTGS2, IAPP, LEP, CAT, NOS3, EGF, VEGFA, MMP9, NRG1, IL1B, ADM, VGF, CCK, NOS2, GHRL, PTGS1, TNF, MPO, IL10, IL6, CXCL8, CASP3, IFNG, MAPK3, MAPK1,
RELA, BAX, BCL2, CALCA, FOS, EDN1, ICAM1, CCL2, EGFR, NFKB1, CASP9, MMP2, NFKBIA, SOD1, PCNA, HMOX1, SLC22A2, CCND1, AGT, IL12B, AKT1, IL1A, GSK3B, DUSP1, TH,
TAC1, BCL2L1, CYP2C9, DDIT3, GPX1, EGR1, IL4, JUN, IGF1, HSPA1A, ALB, INS, FGF2, PRL, IL2, GSR, CYP1A2, TP53, ABCB1, CYP1A1, FAS, CYP2E1, CCL3, SOD2, VCAM1,
CTNNB1, CXCL1, TIMP1, CREB1, NPPA, PARP1, MAPK8, CASP8, PPARG, NGF, TIMP2, TGFB1, STAT3, CFTR, IL5, MYC, CDKN1A, IL12A, NQO1, TNFRSF1A, SLC22A1, NFE2L2, CXCL10, MMP1, JUNB,
POMC, HSPA5, CYP3A4, COL1A1, CXCL2, SELL, IKBKB, GAST, SERPINE1, HIF1A, BDNF, GFAP, XDH, GCLM, FASLG, CYCS, APP, SELE, CSF2, MAPK14, LDLR, HGF, PLA2G4A, NR3C1, PRKCE,
ABCC1, MMP3, PLAT, G6PD, STAT1, PPARA, TFRC, SLC2A4, BIRC5, GCLC, NOS1, CDKN1B, TRIB3, SRC, SP1, MAP2K1, CYP1B1, CCN2, IGF1R, MAPK9, CTSD, IL18, RPS6KB1, SPP1, HMGCR,
CLU, CYP2D6, PLAU, MCL1, FN1, REN, SLC22A8, COL3A1, XIAP, NPY, EDNRB, GADD45A, PPARGC1A, SLC22A6, BAK1, GSTP1, ADRB2, CXCR4, F3, PPARD, ABCC2, HSF1, GPT, CAV1, PENK,
CD36, GAPDH, FOXO1, FOSL1, CHUK, DRD2, CASP7, ALDH2, ATF3, CFLAR, CEBPB, CCND3, UGT1A9, CEBPA, ALOX5, SLC22A7, FOSB, FOSL2, ABCG2, TNFSF10, CCL5, CRYAB, SNCA, GSTM2, RB1,
S100B, HMGCS1, MYH7, UGT1A6, CASP6, ACE, FABP4, CYP2C19, TLR4, APOE, ACHE, HSD11B2, VIM, KLF4, GCG, CREM, KNG1, TNFRSF10B, TGFA, PRKCD, NPPB, ASNS, UGT1A1, CRH, IRS1,
PPP1R15A, TRPV1, CDK4, SIRT1, CDH1, LPL, NFKBIB, HSPB1, MAOA, EIF4EBP1, AHR, LHB, PRKCA, NCF1, ABL1, MMP13, CCNE1, ACTA2, CCND2, BID, MKI67, SLC2A1, JUND, VIP, ITGA2,
PRKAA1, ID2, PDGFRB, HOMER1, GDF15, APOA1, H2AX, CD14, PMAIP1, BAD, BNIP3, CDK2, RGS2, UCP2, PKM, TIMP3, PRKCB, UGT2B7, ITGB1, APAF1, COL1A2, AIFM1, HSP90AA1, HRAS, UGT1A10,
HNF4A, GAD1, CCNB1, F2, STAT5B, ODC1, GSTA4, DNAJB9, UGT1A8, NR4A1, PRDX6, RAF1, HPGD, FASN, KDR, GGT1, SST, GSTM1, MTOR, ABCA1, IL1RN, CBR1, INSR, HSPA1B, ELK1,
RELB, MMP14, HRH2, GNAS, GSTT1, ARC, PLA2G2A, NR1I2, EGR2, SYT7, ATF4, IRS2, PON1, ABCC3, TF, PTGER2, CASP2, CD44, CAMK2A, GJA1, DDIT4, CALR, MT3, SLC22A3, RUNX2,
TNFAIP3, CD40, PTGES, SQSTM1, GLUL, SCD, EPO, GPX2, ARRDC3, KCNH2, PTK2, CASP1, ALDH1A1, UGT1A3, IL13, STAR, ACACA, GSTA5, GADD45B, BCL2L11, SDC2, CYP3A5, MT1A, PTX3, NOX4,
WT1, EIF2AK3, DRD1, ME1, MAP1LC3B, GATA4, CYP2B6, SOCS3, NFKB2, PRLR, GAL, ENO1, NTS, CYP2C8, PECAM1, CTSB, AVP, FYN, PRDX2, CAPN2, AKT2, TJP1, CPT1A, SLC18A2, TRAF2,
COL2A1, HBEGF, CALM1, AGTR1, IL6ST, UGT1A7, NOX1, UCHL1, CX3CL1, CDK1, ADIPOQ, CA2, S100A8, MAP3K5, JAK1, ACAN, ARNT, ADRB1, CYBB, RAC1, CYP19A1, NR2F2, MXD1, TLR2, SLC7A11,
BIRC2, THY1, PML, SLC6A3, IGFBP3, GH1, KCNA5, LYN, RASD1, CKB, BIRC3, KLHL24, IGF2, ANXA1, ACOX1, SLC22A9, ATF2, CCNA2, GPX3, IFRD1, B2M, OPRM1, GSTA2, MSMO1, FSHB,
HSP90B1, CKM, EIF2S1, TXNRD1, GPX4, CNR1, TYR, NUPR1, ATP5F1A, PER1, H6PD, DUSP8, PCK1, INHBA, BGLAP, CASP10, COL18A1, EIF5, FLT1, TK1, PLAUR, E2F1, NR4A2, ERRFI1, RGS4,
PDIA3, HDC, UBC, CCNL1, RYBP, SLC3A2, MAP2, HERPUD1, S100A9, PDGFA, SPARC, NKX2-1, SREBF1, TRAF6, EIF4A2, EDNRA, CREBBP, MMP7, PTGER4, RPS6, PIK3R1, PLCG1, ATF6, CCL20, EP300,
HSD11B1, ATP2A2, HSPH1, CP, IL17A, LDHB, GABRA1, TNFSF11, TUBA4A, MAOB, EEF1A1, SERPINH1, PHGDH, ABCC4, SCG2, ERN1, CDC42, GUSB, PDK1, BAG3, PSAT1, PDCD4, BBC3, CYBA, GAP43,
ATP5F1B, PLD1, ACO2, TGM2, KEAP1, GNAI2, ANGPT1, SERPINB2, KDM7A, TXN, ADAM17, CSNK2A1, GEM, OGDH, IER3, SFTPB, ATP1A1, SLC22A11, BMAL1, ITGAM, IGFBP2, SLC22A4, PPP2CA, UGT2B15, MGST1,
MAP2K3, HMGB2, BTG1, GSN, CRP, FTL, INSIG1, MAPK10

Gene set: Stomach Ulcer
Link: http://ctdbase.org/detail.go?type=disease&acc=MESH:D013276
